Organism: Gallus gallus
Source: Gene Ontology annotations
Aspect: biological process
Evidence codes: IEA electronic annotation

Genes annotated directly: involved in, IEA (5):
SLC16A10 SLC16A2 SLC36A4 SLC7A5 SLCO3A1

GO term: tryptophan transport
The directed movement of tryptophan, 2-amino-3-(1H-indol-3-yl)propanoic acid, into, out of or within a cell, or between cells, by means of some agent such as a transporter or pore.
Identifier: GO:0015827
Parent terms: is a amino acid transport; is a aromatic amino acid transport
Child terms with annotated genes: L-tryptophan transmembrane transport (1)
